Disease: COL2A1-related spondyloepiphyseal dysplasia
Species: Homo sapiens
Database: GenCC gene-disease validity submissions
Identifier: MONDO:0100602

Genes (1):
- COL2A1 (collagen type II alpha 1 chain): definitive (autosomal dominant, ClinGen) PMID:2339128 PMID:3033664
